Relations of Homo sapiens ATRN in MSigDB transcription factor motif sets, through Pathway Commons

ATRN has its expression controlled by SP1; TEAD1.